Organism: Caenorhabditis elegans
Source: Alliance of Genome Resources curated wild-type expression

Genes expressed here (3):
- egl-18 (Putative transcription factor egl-18): (Nematoda Life Stage, in situ reporter) PMID:11532911
- elt-6 (Transcription factor elt-6): (Nematoda Life Stage, in situ reporter) PMID:11532911
- ten-1 (EGF-like domain-containing protein;Teneurin-1;Tox-GHH domain-containing protein): (Nematoda Life Stage, in situ reporter) PMID:15936327

Structure: ABplaaaaapa
embryonic cell
Identifier: WBbt:0006172
Parent terms: is a apoptotic cell; is a embryonic cell
